# Thin Ribs MP:0004674

Organism: Mus musculus
Source: Enrichr library MGI Mammalian Phenotype Level 4 2024
Set type: genes associated with a phenotype
Resource: http://www.informatics.jax.org/

Genes (9):
- Sc5d (sterol-C5-desaturase)
- Chsy1 (chondroitin sulfate synthase 1)
- Ryr1 (ryanodine receptor 1, skeletal muscle)
- Col1a1 (collagen, type I, alpha 1)
- Postn (periostin, osteoblast specific factor)
- Foxc1 (forkhead box C1)
- Cacna1s (calcium channel, voltage-dependent, L type, alpha 1S subunit)
- Trps1 (transcriptional repressor GATA binding 1)
- Flnb (filamin, beta)
